Organism: Homo sapiens
Source: Gene Ontology annotations
Aspect: biological process
Evidence codes: IBA biological aspect of ancestor; IDA direct assay; IEA electronic annotation; IGI genetic interaction; IMP mutant phenotype; ISS sequence or structural similarity; NAS non-traceable author statement

Genes annotated directly (95):
- ADIPOQ (adiponectin, C1Q and collagen domain containing): involved in, IDA PMID:10982546
- ANXA4 (annexin A4): involved in, IDA (part of negative regulation of tumor necrosis factor-mediated signaling pathway) PMID:20237821
- ARRB1 (arrestin beta 1): involved in, IDA PMID:16378096; IEA
- ARRB2 (arrestin beta 2): involved in, IDA PMID:15125834; IDA PMID:16378096; IDA PMID:26839314; IEA
- CACTIN (cactin, spliceosome C complex subunit): involved in, IDA PMID:26363554
- CARD19 (caspase recruitment domain family member 19): involved in, NAS PMID:15637807
- CARD8 (caspase recruitment domain family member 8): involved in, IDA PMID:11551959
- CASP8 (caspase 8): involved in, IMP (has input RIPK1; happens during macrophage differentiation) PMID:17047155
- CCDC22 (CCC complex scaffolding subunit CCDC22): involved in, IMP PMID:23563313
- CD200 (CD200 molecule): involved in, IDA (occurs in macrophage; part of cellular response to lipopolysaccharide; occurs in macrophage; part of cellular response to type II interferon) PMID:26670206
- CHRNA7 (cholinergic receptor nicotinic alpha 7 subunit): involved in, IDA (part of negative regulation of cytokine production involved in inflammatory response) PMID:16968406; IEA
- CYLD (CYLD lysine 63 deubiquitinase): involved in, IDA PMID:27746020
- DAB2IP (DAB2 interacting protein): involved in, IDA PMID:15310755; IDA PMID:17389591
- DNAJA3 (DnaJ heat shock protein family (Hsp40) member A3): involved in, IDA PMID:11927590
- ESR1 (estrogen receptor 1): involved in, IDA PMID:16043358; IDA PMID:7651415
- FAF1 (Fas associated factor 1): involved in, IMP PMID:14600157
- FBXO7 (F-box protein 7): involved in, IDA PMID:33010352
- GSTP1 (glutathione S-transferase pi 1): involved in, ISS
- IRAK1 (interleukin 1 receptor associated kinase 1): involved in, IMP PMID:10383454
- IRAK2 (interleukin 1 receptor associated kinase 2): involved in, IMP PMID:10383454
- IRAK3 (interleukin 1 receptor associated kinase 3): involved in, IMP PMID:10383454
- IRGM (immunity related GTPase M): involved in, IDA PMID:36221902
- ITCH (itchy E3 ubiquitin protein ligase): involved in, ISS; IEA
- KLF4 (KLF transcription factor 4): involved in, IDA PMID:20551324
- LILRB4 (leukocyte immunoglobulin like receptor B4): involved in, IMP (occurs in myeloid dendritic cell, human) PMID:19380766
- MAP2K5 (mitogen-activated protein kinase kinase 5): involved in, IEA; ISS PMID:20551324
- MAPKBP1 (mitogen-activated protein kinase binding protein 1): involved in, IMP PMID:22700971; IBA
- MIR138-1 (microRNA 138-1): involved in, IDA PMID:23319823
- MIR140 (microRNA 140): acts upstream of, IMP PMID:30233718
- MIR146A (microRNA 146a): involved in, IDA (occurs in brain microvascular endothelial cell) PMID:25515214
- MIR15A (microRNA 15a): involved in, IDA PMID:23487264; IDA (occurs in retinal blood vessel endothelial cell; part of cellular response to glucose stimulus) PMID:30365148
- MIR15B (microRNA 15b): involved in, IDA PMID:23487264
- MIR16-1 (microRNA 16-1): involved in, IDA PMID:23487264; IDA (occurs in retinal blood vessel endothelial cell; part of cellular response to glucose stimulus) PMID:30365148
- MIR195 (microRNA 195): involved in, IDA PMID:23487264
- MIR199A1 (microRNA 199a-1): involved in, IDA (occurs in monocyte; causally upstream of negative regulation of endoplasmic reticulum unfolded protein response; has input ATF6) PMID:24299514
- MIR21 (microRNA 21): acts upstream of, IGI with IL1B (occurs in aortic endothelial cell) PMID:25327529
- MIR27A (microRNA 27a): acts upstream of, IGI with IL1B (occurs in aortic endothelial cell) PMID:25327529
- MIR30C2 (microRNA 30c-2): involved in, IDA (part of cellular response to tumor necrosis factor) PMID:25732226
- MIR365A (microRNA 365a): involved in, IDA (has input REL) PMID:30910589
- MIR497 (microRNA 497): involved in, IDA PMID:23487264
- NFKBIA (NFKB inhibitor alpha): involved in, IDA PMID:1493333; IDA PMID:25038658; IBA; IEA
- NFKBIE (NFKB inhibitor epsilon): involved in, IDA PMID:9135156
- NFKBIL1 (NFKB inhibitor like 1): involved in, IEA; IBA
- NKIRAS1 (NFKB inhibitor interacting Ras like 1): involved in, NAS PMID:10657303; IEA
- NKIRAS2 (NFKB inhibitor interacting Ras like 2): involved in, NAS PMID:10657303; IEA
- NLRC3 (NLR family CARD domain containing 3): acts upstream of or within, IMP PMID:22863753 | involved in, IDA PMID:15705585; IBA; IEA
- NLRC5 (NLR family CARD domain containing 5): involved in, IDA PMID:20434986; IEA
- NLRP12 (NLR family pyrin domain containing 12): involved in, IDA PMID:16203735; IDA PMID:18230725; IBA
- NLRX1 (NLR family member X1): involved in, IBA
- NR1D1 (nuclear receptor subfamily 1 group D member 1): involved in, ISS; IEA
- NR1H4 (nuclear receptor subfamily 1 group H member 4): involved in, IDA PMID:21242261; IEA
- OTUD7B (OTU deubiquitinase 7B): involved in, IDA PMID:11463333; IBA; IEA
- PARP10 (poly(ADP-ribose) polymerase family member 10): involved in, IMP PMID:23575687
- PER1 (period circadian regulator 1): involved in, ISS
- PPM1A (protein phosphatase, Mg2+/Mn2+ dependent 1A): involved in, IMP PMID:18930133; IEA
- PPM1B (protein phosphatase, Mg2+/Mn2+ dependent 1B): involved in, IMP PMID:18930133; IEA
- PPP2CB (protein phosphatase 2 catalytic subunit beta): involved in, IGI with RELA (occurs in mesenchymal stem cell) PMID:28159925
- PRMT2 (protein arginine methyltransferase 2): involved in, IDA PMID:16648481; IMP PMID:38892217
- PRMT2IP (PRMT2 interacting protein): involved in, IMP PMID:38892217; IBA
- PYCARD (PYD and CARD domain containing): involved in, IDA PMID:12486103; IEA
- PYDC1 (pyrin domain containing 1): involved in, IDA PMID:12656673; IEA
- RBX1 (ring-box 1): involved in, IDA PMID:33010352
- RHOH (ras homolog family member H): involved in, IDA PMID:11809807
- RIOK3 (RIO kinase 3): involved in, IDA PMID:19557502
- RIPK1 (receptor interacting serine/threonine kinase 1): involved in, IMP (happens during macrophage differentiation) PMID:17047155
- RORA (RAR related orphan receptor A): involved in, IMP PMID:11252722
- SBNO1 (strawberry notch homolog 1): involved in, ISS
- SIRPA (signal regulatory protein alpha): involved in, ISS (occurs in macrophage; part of cellular response to lipopolysaccharide)
- SIRT1 (sirtuin 1): involved in, IDA PMID:17680780
- SIVA1 (SIVA1 apoptosis inducing factor): involved in, IDA PMID:16491128; IBA
- SLC39A8 (solute carrier family 39 member 8): acts upstream of negative effect, IMP PMID:23403290
- SPI1 (Spi-1 proto-oncogene): involved in, IDA (happens during defense response to tumor cell; has input RELA) PMID:28362429
- STAT1 (signal transducer and activator of transcription 1): involved in, IMP PMID:10848577
- STAT3 (signal transducer and activator of transcription 3): involved in, ISS (part of negative regulation of cytokine production involved in inflammatory response)
- TANK (TRAF family member associated NFKB activator): involved in, IMP PMID:25861989; IEA
- TAX1BP1 (Tax1 binding protein 1): involved in, ISS; IEA
- TGFBR3 (transforming growth factor beta receptor 3): involved in, IDA (occurs in epithelial cell) PMID:29130787
- TIFAB (TIFA inhibitor): acts upstream of or within, IDA PMID:26458771
- TLE1 (TLE family member 1, transcriptional corepressor): involved in, IDA PMID:17680780
- TMC8 (transmembrane channel like 8): involved in, IMP PMID:23429285
- TMSB4X (thymosin beta 4 X-linked): acts upstream of or within positive effect, IMP (occurs in corneal epithelial cell; happens during tumor necrosis factor-mediated signaling pathway; occurs in foreskin keratinocyte; occurs in conjunctival epithelial cell) PMID:21343177
- TNFAIP3 (TNF alpha induced protein 3): involved in, IDA PMID:11463333; IDA PMID:15258597; IDA PMID:18223652; IDA PMID:21127049; 2 more
- TNIP1 (TNFAIP3 interacting protein 1): involved in, IDA PMID:16684768; IBA; IEA
- TNIP3 (TNFAIP3 interacting protein 3): involved in, IDA PMID:17088249
- TREM2 (triggering receptor expressed on myeloid cells 2): involved in, ISS (part of cellular response to lipopolysaccharide; occurs in microglial cell); IEA
- TRIM28 (tripartite motif containing 28): involved in, IDA PMID:39920527
- TRIM39 (tripartite motif containing 39): involved in, IMP PMID:26363554
- TRIM40 (tripartite motif containing 40): involved in, IDA PMID:21474709; IEA
- TRIM59 (tripartite motif containing 59): acts upstream of or within, IMP PMID:22588174 | involved in, IBA; IEA
- TSPAN6 (tetraspanin 6): involved in, IDA PMID:22908223
- USP10 (ubiquitin specific peptidase 10): involved in, IMP PMID:25861989
- USP20 (ubiquitin specific peptidase 20): involved in, IDA PMID:26839314
- ZC3H12A (zinc finger CCCH-type containing 12A): involved in, IDA (part of cellular response to lipopolysaccharide) PMID:18178554; IMP PMID:25861989; ISS; IEA
- ZMYND11 (zinc finger MYND-type containing 11): involved in, IMP PMID:20732415
- ZNF675 (zinc finger protein 675): involved in, IDA PMID:11751921

Genes annotated directly: involved in, IEA (4):
AZI2 NLRP6 PIAS4 SNIP1

Complexes and other annotated entities (1):
- hsa-miR-155-5p: acts upstream of, IMP (occurs in macrophage derived foam cell; part of cellular response to low-density lipoprotein particle stimulus) PMID:21030878; IDA PMID:26934326

GO term: negative regulation of canonical NF-kappaB signal transduction
Any process that stops, prevents, or reduces the frequency, rate or extent of a canonical NF-kappaB signaling cascade.
Identifier: GO:0043124
Synonyms: down regulation of I-kappaB kinase/NF-kappaB cascade; down-regulation of I-kappaB kinase/NF-kappaB cascade; downregulation of I-kappaB kinase/NF-kappaB cascade; inhibition of I-kappaB kinase/NF-kappaB cascade; negative regulation of I-kappaB kinase/NF-kappaB cascade; negative regulation of I-kappaB kinase/NF-kappaB signaling
Parent terms: is a regulation of canonical NF-kappaB signal transduction; is a negative regulation of intracellular signal transduction
Regulates: negatively regulates canonical NF-kappaB signal transduction
